Organism: Drosophila melanogaster
Source: Gene Ontology annotations
Aspect: molecular function
Evidence codes: IBA biological aspect of ancestor; IDA direct assay; IEA electronic annotation; IMP mutant phenotype; ISS sequence or structural similarity

Genes annotated directly (5):
- CG3251 (uncharacterized protein): enables, ISS
- Ser8 (Ser8): enables, ISS PMID:8915628
- otu (ovarian tumor): enables, IDA PMID:28484036; IMP PMID:30879902
- Ser7 (Ser7): enables, ISS PMID:8915628
- Np (Notopleural): enables, IMP PMID:30601807; IBA

Genes annotated directly: enables, IBA (10):
- Sb (Stubble)
- CG32755 (uncharacterized protein)
- flz (filzig)
- CG6462 (uncharacterized protein)
- CG1299 (uncharacterized protein)
- CG13744 (uncharacterized protein)
- Corin (corin)
- CG8170 (uncharacterized protein)
- CG6048 (uncharacterized protein)
- CG8172 (uncharacterized protein)

Genes annotated directly: enables, IEA (31):
amon, CG10764, CG11034, CG11110, CG17684, CG18420, CG2200, CG2528, CG30083, CG30098, CG30187, CG30283, CG30289, CG31326, CG33225, CG33226, CG33459, CG33461, CG3744, CG43336, CG5355, CG5909, CG9240, CG9631, Dpp10,
Erasp, Fur1, Fur2, ome, S1P, TppII

Further genes annotated to more specific terms (191):
alphaTry, betaTry, CG10041, CG10232, CG10405, CG10469, CG10472, CG10477, CG10587, CG10663, CG11037, CG11192, CG11313, CG11529, CG11626, CG11664, CG11668, CG11670, CG11836, CG11841, CG11842, CG11843, CG11911, CG11912, CG12133,
CG12256, CG12951, CG1304, CG13318, CG13430, CG14227, CG14642, CG14760, CG14780, CG14892, CG16710, CG16749, CG16998, CG17234, CG17239, CG17404, CG17475, CG17477, CG17571, CG17572, CG1773, CG18179, CG18180, CG18493, CG18636,
CG18735, CG18754, CG2493, CG30002, CG30025, CG30031, CG30082, CG30087, CG30088, CG30091, CG30286, CG30287, CG30288, CG30371, CG30375, CG30414, CG31200, CG31219, CG31220, CG31265, CG31269, CG31681, CG31821, CG31823, CG31954,
CG32260, CG32269, CG32270, CG32271, CG32277, CG32374, CG32376, CG32483, CG32523, CG32808, CG33159, CG33160, CG33458, CG33460, CG33462, CG3355, CG34290, CG34409, CG34458, CG3505, CG3589, CG3650, CG3700, CG3734, CG3739,
CG3795, CG3916, CG4053, CG43110, CG43335, CG43742, CG4572, CG4613, CG4815, CG4914, CG4927, CG5246, CG5255, CG6041, CG6592, CG6865, CG7142, CG7432, CG7542, CG7829, CG8299, CG8329, CG8870, CG8952, CG9294,
CG9372, CG9649, CG9676, CG9733, CG9737, CG9953, ClpP, deltaTry, ea, epsilonTry, etaTry, gammaTry, gd, grass, Hayan, hiro, HtrA2, iotaTry, Jon25Bi, Jon25Bii, Jon25Biii, Jon44E, Jon65Ai, Jon65Aii, Jon65Aiii,
Jon65Aiv, Jon66Ci, Jon66Cii, Jon74E, Jon99Ci, Jon99Cii, Jon99Ciii, Jon99Fi, Jon99Fii, l(2)k05911, lambdaTry, Lon, modSP, MP1, ndl, Phae1, Phae2, psh, rho, rho-4, rho-6, rho-7, ru, Sems, Send1,
Send2, Ser12, Ser6, snk, Sp212, Sp7, SPE, spirit, stet, teq, thetaTry, tpr, Try29F, twr, yip7, zetaTry

GO term: serine-type peptidase activity
Catalysis of the hydrolysis of peptide bonds in a polypeptide chain by a catalytic mechanism that involves a catalytic triad consisting of a serine nucleophile that is activated by a proton relay involving an acidic residue (e.g. aspartate or glutamate) and a basic residue (usually histidine).
Identifier: GO:0008236
Parent terms: is a peptidase activity; is a serine hydrolase activity
Child terms with annotated genes: serine-type endopeptidase activity (215); serine-type exopeptidase activity (12)
